Organism: Mus musculus
Source: Alliance of Genome Resources disease annotations
Evidence codes: IEA electronic annotation

Associated genes (2):
- Stat4 (signal transducer and activator of transcription 4): implicated via orthology, IEA based on STAT4 (Hsa)
- Il3 (interleukin 3): marker via orthology, IEA based on IL3 (Hsa)

Disease: genital herpes
A herpes simplex that results in infection located in genital system, or located in rectum, has material basis in Human herpesvirus 1 (Simplexvirus humanalpha1) or 2 (Simplexvirus humanalpha2), which is transmitted by sexual contact. The infection has symptom sores, has symptom fever, and has symptom swollen glands.
Identifier: DOID:8704
Synonyms: genital herpes simplex; herpes genitalia; herpes genitalis; Herpes Simplex Virus Genital Infection; venereal herpes; virus-genital herpes
Parent terms: is a herpes simplex; is a Viral Sexually Transmitted Diseases
